# STING-associated vasculopathy with onset in infancy

Organism: Homo sapiens
Source: DISEASES (Jensen lab), knowledge channel; confidence from 1 to 5

An autoimmune disease of the cardiovascular system characterized by onset in infancy of autoinflammatory vasculopathy causing severe skin lesions, particularly affecting the face, ears, nose, and digits, and resulting in ulceration, eschar formation, necrosis, and, in some cases, amputation that has material basis in heterozygous gain of function mutation in the TMEM173 gene on chromosome 5q31.

Genes annotated directly (1):
- STING1 (stimulator of interferon response cGAMP interactor 1): confidence 5, MedlinePlus

Identifier: DOID:0111457
Synonyms: SAVI; STING-associated vasculopathy, infantile-onset
Parent terms: is a autosomal dominant disease; is a autoimmune disease of cardiovascular system; is a vascular disease; is a Hereditary Autoinflammatory Diseases
